Organism: Homo sapiens
Source: Gene Ontology annotations
Aspect: biological process
Evidence codes: IDA direct assay

Genes annotated directly (2):
- CCL19 (C-C motif chemokine ligand 19): involved in, IDA PMID:14592837
- CCR7 (C-C motif chemokine receptor 7): involved in, IDA (part of cellular response to cytokine stimulus) PMID:11602640; IDA PMID:14592837

GO term: myeloid dendritic cell chemotaxis
The movement of a myeloid dendritic cell in response to an external stimulus.
Identifier: GO:0002408
Parent terms: is a dendritic cell chemotaxis; is a myeloid leukocyte migration
